microRNA set: C7orf73
Species: Homo sapiens
Database: miEAA, NPInter mature

microRNAs (9):
hsa-miR-1298-5p hsa-miR-145-3p hsa-miR-29a-3p hsa-miR-29b-2-5p hsa-miR-29c-3p hsa-miR-423-5p hsa-miR-5195-3p hsa-miR-665 hsa-miR-7-2-3p
